ADCY5
Homo sapiens, Harmonizome dataset Pathway Commons Protein-Protein Interactions

adenylate cyclase 5. This gene encodes a member of the membrane-bound adenylyl cyclase enzymes. Adenylyl cyclases mediate G protein-coupled receptor signaling through the synthesis of the second messenger cAMP. Activity of the encoded protein is stimulated by the Gs alpha subunit of G protein-coupled receptors and is inhibited by protein kinase A, calcium and Gi alpha subunits. Single nucleotide polymorphisms in this gene may be associated with low birth weight and type 2 diabetes. Alternatively spliced transcript variants that encode different isoforms have been observed for this gene. [provided by RefSeq, Dec 2010] (NCBI Entrez Gene Database, 111)

Link: http://www.ncbi.nlm.nih.gov/gene/111
Set type: interacting protein
Association: protein-protein associations from low-throughput or high-throughput protein-protein interaction data
Measurement: association by data aggregation

Genes (92):
MPG, PRKACB, GNAS, IGF2BP1, GNG5, LRPPRC, DDX5, RBMX, GNG12, TLN1, HNRNPA1, AKAP5, GNB3, DHX36, EDN1, HNRNPH1, GNG8, MFAP2, RPLP0, GNAI1, MSI2, H1-4, GNAI3, PRKCA, ADCY2,
PRKACG, HNRNPD, GNG3, HNRNPF, HCN1, RGS2, PRKAR1B, EDNRA, HCN4, ILF3, RPA1, FUS, GNG7, PRKACA, PRKCE, GNAZ, HNRNPA3, HNRNPH3, RBM14, GNAI2, DLST, HCN3, PRKCZ, GNAL, HNRNPA2B1,
HNRNPK, STAU1, RAPGEF4, IQCH, HNRNPLL, PTBP1, SNRPA, GNAO1, RAPGEF3, HNRNPH2, ADAR, SF3A2, SSB, ZNF346, HNRNPA0, HNRNPL, RPS3, SFPQ, HNRNPU, RPA2, GNG10, RNASEH1, HCN2, LIN28A, DDX17,
GNG4, EEF1B2, SF3A1, PRKAR1A, STRBP, PRKAR2A, DHX9, UBC, SRSF1, DDX3Y, TUT4, HSPA1B, IQGAP1, TAF15, GNG2, PRKAR2B, RPS3A
